# positive regulation of male germ-line stem cell asymmetric division

Organism: Rattus norvegicus
Source: Gene Ontology annotations
Aspect: biological process
Evidence codes: IMP mutant phenotype

Any process that activates or increases the frequency, rate or extent of male germ-line stem cell asymmetric division.

Genes annotated directly (1):
- Hoxc4 (homeo box C4): involved in, IMP PMID:19339709

Identifier: GO:1904840
Synonyms: positive regulation of male germ-line stem cell renewal; up regulation of male germ-line stem cell asymmetric division; up regulation of male germ-line stem cell renewal; up-regulation of male germ-line stem cell asymmetric division; up-regulation of male germ-line stem cell renewal; upregulation of male germ-line stem cell asymmetric division
Parent terms: is a positive regulation of asymmetric cell division; is a positive regulation of multicellular organismal process; is a regulation of male germ-line stem cell asymmetric division
Regulates: positively regulates male germ-line stem cell asymmetric division
